# hereditary spastic paraplegia 35

Organism: Xenopus tropicalis
Source: Alliance of Genome Resources disease annotations
Evidence codes: IEA electronic annotation

A hereditary spastic paraplegia that has material basis in mutation in the FA2H gene on chromosome 16q23.1.

Associated genes (1):
- fa2h (fatty acid 2-hydroxylase): implicated via orthology, IEA based on FA2H (Hsa), Fa2h (Dme), Fa2h (Mmu)

Identifier: DOID:0110786
Synonyms: autosomal recessive spastic paraplegia 35; autosomal recessive spastic paraplegia 35, with or without neurodegeneration; autosomal recessive spastic paraplegia type 35; dysmyelinating leukodystrophy and spastic paraparesis; dysmyelinating leukodystrophy and spastic paraparesis with or without dystonia; FA2H-RELATED CONDITION
Parent terms: is a autosomal recessive disease; is a hereditary spastic paraplegia
